# endoplasmic reticulum tubular network organization

Organism: Bos taurus
Source: Gene Ontology annotations
Aspect: biological process
Evidence codes: IBA biological aspect of ancestor; IEA electronic annotation; ISS sequence or structural similarity

A process that is carried out at the cellular level which results in the assembly, arrangement of constituent parts, or disassembly of the endoplasmic reticulum (ER) tubular network. The ER tubular network is the ER part that that has membranes with high curvature in cross-section.

Genes annotated directly (6):
- RETREG3 (reticulophagy regulator family member 3): involved in, IEA
- REEP2 (receptor accessory protein 2): involved in, ISS; IBA
- RTN4 (reticulon 4): involved in, IEA
- REEP4 (receptor accessory protein 4): involved in, IBA
- LNPK (lunapark, ER junction formation factor): involved in, IEA
- DMTN (dematin actin binding protein): involved in, ISS; IEA

Further genes annotated to more specific terms (4):
- ATL1 (atlastin GTPase 1)
- ATL2 (atlastin GTPase 2)
- ATL3 (atlastin GTPase 3)
- ZFYVE27 (zinc finger FYVE-type containing 27)

Identifier: GO:0071786
Synonyms: endoplasmic reticulum tubular network organisation; ER tubular network organisation; ER tubular network organization
Parent terms: is a endoplasmic reticulum organization
Child terms with annotated genes: endoplasmic reticulum tubular network formation (2); endoplasmic reticulum tubular network maintenance (1); endoplasmic reticulum tubular network membrane organization (4)
